Mid piece (subcellular location)
Homo sapiens, Human Protein Atlas

Genes (352):
ABCB6, ABLIM1, ACADS, ACTR10, ADAM30, ADGB, AFG3L2, AGBL2, AK8, ALMS1, AQP9, ARL13A, ARL13B, ARL2, ARMC9, ARSA, ASIP, ATG16L1, ATG7, ATOH7, ATP2A2, ATP6V0A2, ATP8A2, B9D1, BAG2,
BBS9, BCS1L, BOLL, BRAF, BSG, C16orf78, C4orf17, CACNA2D2, CACNA2D4, CAPN11, CAPN2, CASP8, CATIP, CATSPER3, CATSPERB, CATSPERD, CATSPERE, CATSPERG, CATSPERZ, CBLN1, CBLN2, CBLN4, CBY2, CC2D2A, CCDC136,
CCDC181, CCDC183, CCDC34, CCDC40, CCT2, CCT5, CCT8, CDK20, CDK5RAP2, CDKL1, CEP120, CEP135, CEP162, CEP290, CETN1, CETN2, CFAP100, CFAP119, CFAP126, CFAP144, CFAP251, CFAP276, CFAP43, CFAP45, CFAP46,
CFAP70, CFAP95, CFAP99, CIMAP1A, CIMAP1D, CIMIP1, CIMIP2A, CKLF, CLGN, CLIP1, CLNS1A, CLTC, CLXN, CNBD2, CNGA1, CNGA3, CPLANE1, CPS1, CPTP, CROCC, CSNK2B, CTNNA1, CXorf66, CYB5R3, DAW1,
DBNDD1, DCTN2, DCTN3, DDB1, DIABLO, DKKL1, DNAAF11, DNAAF19, DNAAF4, DNAH12, DNAH17, DNAH3, DNAH6, DNAH7, DNAH8, DNAI1, DNAI2, DNAI3, DNAI4, DNAJB13, DNAL1, DNALI1, DNHD1, DRC10, DRC2,
DRC3, DRC4, DRC5, DRC8, DUSP21, DYDC1, DYNC1H1, DYNC1I2, DYNC2H1, DYNC2LI1, DYNLL1, DYNLL2, DYSF, EFCAB6, EFHC1, EGFR, ENKUR, ENSG00000271254, ENSG00000282218, ENSG00000286185, EPHA6, EPRS1, EXOC3L2, FAM177B, FAM9A,
FLACC1, FLAD1, FSCB, FSIP2, FYB2, G6PC1, GLG1, GNAT1, GOPC, H1-7, HAUS1, HAUS6, HAUS7, HIP1, HPRT1, HSPA5, HUWE1, IFT122, IFT20, IFT22, IFT25, IFT57, IFT88, IMPG1, IQCH,
IQUB, ITGB6, ITLN1, ITPR2, IZUMO2, KCTD16, KDR, KIF11, KIF12, KIF13A, KIF14, KIF1B, KIF21B, KIF23, KIF2A, KIF2B, KIF4A, KIF4B, KIF5A, KIF9, KLB, KLHL10, KRT31, KRT33A, KRT33B,
KRT34, KRT39, LAP3, LCA5L, LDHC, LNPK, LRPPRC, LRRC45, LY6K, MAP1A, MAP2K2, MARS1, MDM2, MERTK, MLF1, MOK, MROH2B, MSGN1, MSH4, NBPF1, NBPF10, NBPF11, NBPF12, NBPF14, NBPF15,
NBPF19, NBPF20, NBPF26, NBPF8, NBPF9, NDRG1, NDUFA6, NDUFA8, NDUFB11, NSF, NT5C1B, NT5C1B-RDH14, NUBP1, NUDT5, OAZ3, ODAD1, ODAD4, ODF1, ODF2, OR10Q1, OR6P1, P3R3URF-PIK3R3, PACRG, PAFAH1B1, PARK7,
PCNT, PGAM1, PGAM4, PGK1, PGK2, PGRMC1, PGS1, PHC1, PIERCE1, PIK3R3, PKHD1L1, PLCB4, PLPP3, PMFBP1, PNPLA5, POC1A, PPP1CA, PPP1R3D, PPP2R3A, PPP2R5E, PPP4R1, PRKAR2A, PRKCZ, PROM2, PRSS21,
PSD3, PSMA4, PSMA6, PSMB5, PSMC4, PSMD10, PSMD5, PSMD7, PTEN, PTPN23, RAB11A, RAB11FIP4, RAB27A, RALGAPA1, RAPGEF4, RBM5, RCVRN, RGS9BP, RIBC2, ROPN1L, RP1, RP2, RPGR, RSPH1, RSPH3,
RSPH9, SAXO1, SAXO2, SAXO4, SAXO5, SCAMP2, SEPTIN11, SEPTIN6, SEPTIN8, SFN, SLC22A14, SLC26A7, SLC2A2, SLC2A5, SPAG17, SPAG6, SPATA31F1, SPATA7, SPEF2, SPMIP10, SPMIP2, SPMIP7, SPMIP9, SPZ1, STAT2,
STK33, SUGT1, TAF8, TBC1D21, TBC1D30, TCHP, TEKT2, TEKT3, TMEM231, TOPAZ1, TPPP2, TSGA10IP, TTC21B, TTLL6, TTLL9, UBE2A, UBE2B, UNC119B, USH2A, VARS1, VCAN, VPS37A, VPS50, WDR19, WDR54,
WRAP73, ZG16
